corticosteroid-binding globulin deficiency
Homo sapiens, Alliance of Genome Resources disease annotations

An adrenal gland disease characterized by decreased levels of serum corticosteroid-binding globulin and cortisol, and in some cases hypo- or hypertension, and muscle fatigue that has material basis in heterozygous or homozygous mutation in the SERPINA6 gene on chromosome 14q32.

Identifier: DOID:0090030
Synonyms: CBG deficiency; Transcortin Deficiency
Parent terms: is a monogenic disease; is a Fatigue; is a adrenal gland disease
Evidence codes: IAGP association of genotype and phenotype; IEA electronic annotation

Associated genes (1):
- SERPINA6 (serpin family A member 6): implicated, IAGP | implicated via orthology, IEA based on Serpina6 (Mmu)
